N-Salicyloyltryptamine
Homo sapiens, Probes & Drugs

Targets (5):
- ACHE (acetylcholinesterase (Yt blood group)): biochemical pActivity 4.63
- BCHE (butyrylcholinesterase): biochemical pActivity 4.8
- KMT2A (lysine methyltransferase 2A): biochemical pActivity 4.75
- MEN1 (menin 1): biochemical pActivity 4.75
- SIRT1 (sirtuin 1): biochemical pActivity 5.47
